# Glutathione metabolism

Organism: Drosophila melanogaster
Source: FlyEnrichr library KEGG 2019
Set type: genes taking part in a curated pathway

Genes (65):
CG10365, CG11951, CG1492, CG17636, CG2540, CG31233, CG31343, CG31445, CG3502, CG4752, CG4829, CG7140, CG9806, Dip-B, Gclc, Gclm, gfzf, Ggt-1, Gpxl, Gss1, GstD1, GstD10, GstD11, GstD2, GstD3,
GstD4, GstD5, GstD6, GstD7, GstD8, GstD9, GstE1, GstE10, GstE13, GstE2, GstE3, GstE4, GstE5, GstE6, GstE7, GstE8, GstE9, GstO1, GstO2, GstO3, GstS1, Gtpx, Idh, loopin-1, Mgstl,
Odc1, Odc2, Pgd, RnrL, RnrS, S-Lap1, S-Lap2, S-Lap3, S-Lap4, S-Lap5, S-Lap7, S-Lap8, Sms, SpdS, superdeath
